Organism: Homo sapiens
Source: Orphanet rare diseases and associated genes

Associated genes (4):
- MAGEL2 (MAGE family member L2): role in the phenotype, PMID:20301505
- NDN (necdin, MAGE family member): role in the phenotype, PMID:20301505
- OCA2 (OCA2 melanosomal transmembrane protein): role in the phenotype, PMID:20301505
- SNRPN (small nuclear ribonucleoprotein polypeptide N): role in the phenotype, PMID:20301505

Disease: Prader-Willi syndrome due to maternal uniparental disomy of chromosome 15
Identifier: ORPHA:98754
Parent terms: is a Prader-Willi syndrome; is a Maternal uniparental disomy syndrome
